Organism: Homo sapiens
Source: Harmonizome dataset DISEASES Text-mining Gene-Disease Association Evidence Scores
Set type: disease
Association: gene-disease associations from automated text-mining of biomedical literature
Measurement: association by text-mining

Genes (25):
WT1, PPP2R1B, PPP2R1A, CDKN1C, PPP5C, PPP2CB, PPP6C, PPP1CB, PPP3CC, PPP3CB, PPP1CC, PPP3CA, PPEF1, WDR20, PPP1CA, CDC73, HES5, PPP4C, PPP2CA, TRAC, PTPA, PTER, LATS1, HRAS, ALK

Gene set: hereditary wilms' tumor
A nephroblastoma that results_in either bilateral disease or a family history of Wilms' tumour. (Human Disease Ontology, DOID_5183)
